triterpenoid biosynthetic process
Xenopus laevis, Gene Ontology annotations

The chemical reactions and pathways resulting in the formation of triterpenoid compounds, terpenoids with six isoprene units.

Identifier: GO:0016104
Synonyms: triterpenoid anabolism; triterpenoid biosynthesis; triterpenoid formation; triterpenoid synthesis
Parent terms: is a triterpenoid metabolic process; is a terpenoid biosynthetic process
Aspect: biological process
Evidence codes: IEA electronic annotation

Genes annotated directly (1):
- lss.S (lanosterol synthase (2,3-oxidosqualene-lanosterol cyclase) S homeolog): acts upstream of or within, IEA
